Organism: Homo sapiens
Source: ChEA3 tissue library, muscle
Content: genes co-expressed with the factor in samples of this tissue

Co-expressed genes (300):
NR1H2, ATG9A, TOLLIP, EVI5L, PLEKHM2, RNPEPL1, PEX14, MOB2, CLTB, SHARPIN, MAP3K10, ABCD1, TESK1, HSF1, CNPPD1, VPS37C, CCDC22, FAM234A, MAP2K3, FBXW5, NAPA, SH3BP5L, IQSEC2, SLC66A2, TOM1,
PPP2R5B, THEM6, MON1A, KEAP1, ZNF524, HECTD3, CUEDC1, TSSC4, PIGZ, POLRMT, DGAT1, GRK2, SLC6A8, CENPB, NLRX1, PWWP2B, KLC2, CAMTA2, RNF31, TMEM250, BORCS6, ATG2A, ZNF358, USP20, DHX16,
PLCD3, MUL1, ADRM1, MAF1, ZER1, FASTK, PRICKLE3, UBAP1, GNA11, TBC1D17, AKT1S1, SLC41A3, CHMP6, ARAF, PREB, SCYL1, MAP2K2, PPP6R2, DNAJB2, EXOC3, TSNARE1, HGH1, PNPLA6, CD99L2, KCTD2,
ARHGEF10L, IRF2BP1, C11orf68, ZFYVE19, THAP4, CCDC106, FLYWCH1, WDTC1, THAP7, ATG4D, ZBTB47, ZBTB7A, VPS4A, ASCC2, MRM1, RXRB, DOHH, WBP2, CHMP7, IFRD2, ZNF579, RAB40C, PEX5, CPTP, PELI3,
TAB1, BCL7B, CLUH, TNIP2, SLC25A28, GPKOW, ZNF865, ULK1, MAFK, FAM219A, METTL25B, AGPAT3, MAP2K7, FLII, IGHMBP2, REXO4, POLL, DVL1, DUS1L, PTGES2, PPP1R3F, TMEM150A, NPEPL1, PCIF1, TUT1,
ZNF777, NAA80, UCK1, ZSWIM9, EPN1, UBXN1, GTPBP6, FAM89B, TIMM44, KIAA2013, SCAMP3, SPATA2, CCDC92, SCRIB, ZNF672, URGCP, TMEM94, MAP7D1, WDR45, AXIN1, MRPL38, ESRRA, TMED1, RNF10, NAXD,
FXR2, TSR3, EEFSEC, PEX10, RGL2, DENND4B, D2HGDH, TLE5, AURKAIP1, STUB1, ZBTB17, MED25, RNF220, MARCHF2, STK11, HEXIM2, MIB2, MAPKAPK2, UBL7, PKN1, FO538757.1, ZC3H3, RSAD1, ZNF319, SELENOO,
CHMP4B, CUEDC2, APEH, TMEM201, GPATCH3, ABTB1, HDAC11, STK40, RXRA, HAGH, FBXW4, TPRG1L, CTU2, DBNDD1, SPSB3, ARL8A, INTS11, PMVK, DEXI, TMUB1, POMGNT2, ANO8, NECAB3, KIF1C, FUZ,
COPS7A, NHERF2, DECR2, C19orf47, GSK3A, USP19, USF2, PRPF40B, FBXO31, MAPKAPK3, PPP1R37, CDK11B, ECSIT, TICAM1, TRIM3, UBALD2, TBL3, TUSC2, NOL3, CRAT, DNAJC4, RFNG, ABCF3, ANKRD35, RP11-599B13.6,
TMEM161A, RNF167, RP11-343C2.11, BOP1, ARL2, TMEM205, TRIM39, C16orf86, AGFG2, MBD1, TFEB, IPO13, THRA, ZBTB42, FLOT1, CTBP1, CBX7, PNPLA2, ISOC2, FHOD1, TAF6L, MUS81, SLC35A4, UBL4A, SGTA,
TWF2, RPAP1, CTDNEP1, CARM1, CFAP46, PDE4A, PTPA, CTF1, OSGIN1, ATP5F1D, MEF2D, NATD1, ABHD14A, MBD3, HRAS, DNM2, FOXO4, PDK2, FBRSL1, TBC1D10B, TMEM63B, ACADVL, MLST8, SURF1, ITPK1,
NFE2L1, ALDOA, MCRIP2, CCM2, SYNGR2, HEXD, WDR24, DMTN, INTS1, SLC33A2, VEGFB, PI4KB, CISD3, DNASE1L1, FAM53B, ZFTRAF1, MARK4, STK25, DEDD, SH2B2, RILP, NFIC, ACADS, BAG3, GGA3

Transcription factor: ZBTB7B (zinc finger and BTB domain containing 7B)
